Relations of Homo sapiens RAB5B in MSigDB transcription factor motif sets, through Pathway Commons

RAB5B has its expression controlled by FOXA1; FOXF2; FOXJ2; FOXL1; GTF2A1; GTF2A2; MAZ; MYOD1; REPIN1; RUNX1; SREBF1; TBP; TCF3; TEF; TFAP4; UBP1; VSX1; ZEB1.